TG(22:2(13Z,16Z)/24:1(15Z)/22:5(4Z,7Z,10Z,13Z,16Z))
Homo sapiens, Harmonizome dataset HMDB Metabolites of Enzymes

Link: http://www.hmdb.ca/metabolites/HMDB54483
Set type: metabolite
Association: protein-metabolite associations by manual literature curation
Measurement: association by literature curation

Genes (34):
LIPC APOC3 LIPF APOB P4HB SLC27A1 MOGAT2 LIPE PNLIP DGAT1 CPT1A PNLIPRP1 APOA5 LIPA CD36 MOGAT3 CPT1B PLB1 LPL PNPLA3 CES1 APOA1 APOA4 CEL DGAT2
APOE MTTP PNLIPRP2 PNPLA4 CETP LIPG MOGAT1 CPT2 MGLL
